testosterone biosynthetic process
Danio rerio, Gene Ontology annotations

The chemical reactions and pathways resulting in the formation of testosterone, an androgen having 17beta-hydroxy and 3-oxo groups, together with unsaturation at C-4 C-5.

Identifier: GO:0061370
Parent terms: is a steroid biosynthetic process; is a ketone biosynthetic process; is a olefinic compound biosynthetic process
Aspect: biological process
Evidence codes: IEA electronic annotation

Genes annotated directly (1):
- hsd17b3 (hydroxysteroid 17-beta dehydrogenase 3): involved in, IEA
